Pathway: Glycosphingolipid biosynthesis - lactoseries
Species: Homo sapiens
Database: EHMN, ConsensusPathDB

Genes (7):
ABO, FUT1, FUT2, FUT3, FUT5, FUT6, ST3GAL3
